# central nervous system myelination

Organism: Homo sapiens
Source: Harmonizome dataset GO Biological Process Annotations 2023
Set type: biological process
Association: gene-biological process associations from curated gene annotations
Measurement: association by literature curation

The process in which neuronal axons and dendrites become coated with a segmented lipid-rich sheath (myelin) to enable faster and more energetically efficient conduction of electrical impulses. The sheath is formed by the cell membranes of oligodendrocytes in the central nervous system. Adjacent myelin segments are separated by a non-myelinated stretch of axon called a node of Ranvier. (Gene Ontology, GO_0022010)

Genes (12):
ABCA2 B4GALT5 B4GALT6 CLU CNTNAP1 GPM6B HES5 MYRF PLP1 PTEN SOX10 TENM4

Link: http://amigo.geneontology.org/amigo/term/GO_0022010
